Organism: Homo sapiens
Source: miEAA, NPInter mature

microRNAs (3):
hsa-miR-216a-3p hsa-miR-217-5p hsa-miR-3681-3p

microRNA set: RAD54L2
